Organism: Homo sapiens
Source: Enrichr library ARCHS4 TFs Coexp
Set type: genes whose expression correlates most with the named gene across public RNA-seq samples
Resource: http://amp.pharm.mssm.edu/archs4

Genes (299):
AP5B1, EFHD2, FURIN, BCL6, SEC61A1, PACSIN2, WIPF1, ZNFX1, GNAI2, RAB5C, KLF13, ZYX, ARHGEF2, ERGIC1, NLRP6, MYH9, NFKB1, ERAP1, P4HB, LRP10, CTSS, ADD1, XXBAC-BPG246D15.9, HCLS1, KCNQ1,
DFFB, PACS1, GBF1, NOD2, STK40, PRKCD, C6orf89, SOCS3, SRPRA, TFE3, UBE2Z, IRF2, C1RL, GRINA, OGFR, SLC6A6, TYMP, RP11-446E24.4, ISY1-RAB43, NBEAL2, MYO9B, NTN1, RARA, HCK, STAT1,
STEAP4, PPP1R18, ALCAM, TAP2, PTPRJ, PACRG, PFKFB3, C1S, RELB, ARHGEF11, TGFBR2, IGF2R, ZDHHC7, SMAP2, SLC38A10, DTX3L, H6PD, UBA7, RRBP1, FMNL1, THEMIS2, NCF2, TNFRSF1A, IL6R, AQP9,
NIBAN1, LAMP1, TGFB1, IFIH1, ADGRE5, NOTCH2, ACOX1, MSN, ECE1, TNFRSF10C, TAP1, MLLT6, STX11, SBNO2, CHST15, HLA-B, TYK2, ZSWIM8, BLTP2, IRF9, TLR4, ETS2, BTN3A3, LASP1, ZBTB7B,
TMEM253, JAK1, TICAM1, CSF2RB, PXN, USP19, AC013268.3, ACADVL, ZZEF1, EHBP1L1, GSDMD, RELA, MED15, XPO6, MCL1, ANXA11, TMEM214, GBP2, VSIR, ABHD2, HELZ2, PBX2, ATP11B, PLXNB2, MGAT1,
WDTC1, RNPEPL1, CSRNP1, BTN3A1, SNX1, SPON1, STXBP2, GRK2, STAT5A, RASSF5, ZDHHC5, PSAP, STAT5B, PGAP6, MAN2B2, OAS3, SDF4, ACR, PIK3CD, HLA-A, MKNK2, TNFRSF1B, SMCR8, TCAF2P1, ITM2B,
SNX29, TMBIM1, MAP3K3, TJAP1, ESYT1, LCP1, BHLHE40, ARHGAP31, TGOLN2, DIAPH1, SIPA1L2, EML3, NUCB1, TLR8, LYN, GIMAP8, MINK1, GNB2, ATG2A, MXD1, TRIM25, ILRUN, ARAP1, IL17RA, DYSF,
VASP, APBB1IP, IRF1, CEBPD, MAN2B1, GAK, SLC39A7, CAST, DBNL, TNFSF10, OAS2, RAPGEF1, RP11-569D9.5, TOM1, TMEM127, RGS6, NRG3, PNPLA6, FBRS, DNM2, LIMK2, SUPT6H, STIM1, N4BP1, SURF4,
ITPKB, PARP10, TNFRSF14, LITAF, CD46, RNF19B, B3GNT6, LAMB2, PICALM, AGPAT3, CTDSP1, NFE2L1, HDAC7, SEC16A, FIBIN, C1R, TNIP1, ARHGAP30, HLA-E, BP-2171C21.4, TBC1D2B, KDM2A, VPS13D, ADAM8, PARP12,
SH3BP5L, PIM3, RPS6KA1, CTDSP2, MAPKAPK2, CYTH1, APOL6, SEPTIN9, FLII, LILRB3, IL13RA1, PARP14, STAT6, RXRA, DCAF8, IQGAP1, BCL3, PARP9, TMEM164, FOSL2, SUGP2, TRANK1, RIPK1, NADK, AC009299.5,
TNFAIP2, SECTM1, NFKB2, SUSD6, IL1R1, R3HDM4, GNS, KDM6B, STAT2, TRAPPC10, PBXIP1, RGL2, ZC3H12A, SZRD1, UPF1, TLN1, GMIP, RNF149, EFCAB14, STOM, ACSL1, TXNIP, TLR1, HLA-C, OS9,
SUN2, WDR1, MVP, ARHGAP27, EPAS1, CALCOCO1, EDNRB, ADAR, KDM5C, RAB43, CANT1, NLRC5, MAP3K11, TAGLN2, KHNYN, C10orf105, TCIRG1, TMEM140, ZDHHC18, ATP1A1, TEP1, MYD88, RAB5B, OAS1

Set: STAT3 human tf ARCHS4 coexpression
